Ofloxacin
Homo sapiens, Harmonizome dataset CTD Gene-Chemical Interactions

An oxazinoquinolone carrying carboxy, fluoro, methyl and 4-methylpiperazino substituents. A synthetic fluoroquinolone antibacterial agent, it inhibits the supercoiling activity of bacterial DNA gyrase, halting DNA replication. (Chemical Entities of Biological Interest Ontology, CHEBI_7731)

Link: http://ctdbase.org/detail.go?type=chem&acc=D015242
Set type: chemical
Association: gene-chemical associations by manual literature curation
Measurement: association by literature curation

Genes (11):
- ITGB4 (integrin subunit beta 4)
- PGD (phosphogluconate dehydrogenase)
- UGT1A7 (UDP glucuronosyltransferase family 1 member A7)
- CYP1A2 (cytochrome P450 family 1 subfamily A member 2)
- ABCB11 (ATP binding cassette subfamily B member 11)
- CYP3A4 (cytochrome P450 family 3 subfamily A member 4)
- IL1B (interleukin 1 beta)
- SLC22A5 (solute carrier family 22 member 5)
- UGT1A3 (UDP glucuronosyltransferase family 1 member A3)
- UGT1A1 (UDP glucuronosyltransferase family 1 member A1)
- UGT1A9 (UDP glucuronosyltransferase family 1 member A9)
